Organism: Homo sapiens
Source: ChEA3 tissue library, brain
Content: genes co-expressed with the factor in samples of this tissue

Co-expressed genes (300):
ADAM20P3, TBC1D21, OR5AK1P, OR4D10, OXCT1, MROH5, SLC1A7, AC016753.1, RP11-310E22.6, XKRYP4, XKRYP5, RP11-56P9.11, RP11-358N4.6, AC005178.1, CST13P, TGM7, OR6C68, COTL1P1, BRD7P6, UGT2A2, OR1AC1P, RP1-276J11.2, RP11-717A5.1, RP4-730D4.1, RP11-509M23.1,
SEPTIN6, TCTN3, BPIFC, RPL7L1P9, XKRY, TOPORSLP, NAPSA, AC003973.1, DBX1, XKRYP7, RP11-287F9.1, RP11-572M11.2, CNN3P1, RFPL4AL1, RP1-107N3.1, SLC25A12, CDKL4, TMEM114, CNTNAP3P2, IL13RA1, PRDX3P4, LRP5L, GCNT1P5, MTHFD2P4, LINGO4,
MTERF4, LDHA, YBX1P9, RP11-281J9.1, ATP5PBP4, RP11-545J16.1, C11orf86, MTCO1P43, RPS4Y2, OR51A8P, CYP2C19, HMGN2P31, CTBP2P7, RP11-480D4.4, USP32P1, RPL9P16, CFAP276, RP11-326E7.1, UBE2HP1, OR8B1P, RPEP1, RP11-290L7.3, SLC18A3, IFIT6P, PROK2,
FXYD7, SCT, RP11-571M6.15, FBXW4, LENEP, LY6G6C, ISL2, FAM180A, HSPB6, CTD-2193P3.1, IGHV7-40, GARIN6, PLD4, UBE2L4, CLLU1-AS1, CATSPERZ, GNAT3, ACTBP14, RPL15P4, SUSD2, RP1-273P12.1, RP11-274J7.3, RP11-271K11.6, RP11-649E7.8, CCDC141,
CPEB1, XRCC5, TMEM233, GOLGA2P1, RP11-377K22.2, DUX4L18, CCDC92, EAF2, RP11-60C6.3, TAS2R63P, IFITM10, RPSAP27, PROZ, RP11-122G18.9, RPL18AP15, SNCG, USP16, COX4I2, SLIT2, CLTB, LY6G6E, WDR38, PKMP2, RGS18, CTC-575C13.3,
PRSS3, CPNE6, RP5-1170D6.1, BRCA1, RHBDD2, CDRT15L2, NUPR1, RP11-375N15.1, TOMM20P1, CH507-396I9.7, SLC25A5P7, RP11-574M7.1, LTO1P1, MTND4P12, RP11-393I23.3, CDRT15, RAB33B, RP11-368M16.5, CILP, PPIAP33, GSTT1, RP11-1167A19.6, CRPPA, SDR16C5, ZNF33CP,
CALD1, TSPAN8, CTB-179I1.3, DTNBP1, GIMAP5, UQCC1, ABITRAM, SYT3, LCMT1, ATP6V1F, RP11-927P21.8, APOBEC1, ELOCP32, FAM197Y2, AMBP, MTND5P19, PHYHIPL, AC131263.1, AC009238.6, OR6B3, GPAM, ST7L, PCYT2, CHCHD2P2, SLC2A6,
GPX4, RP11-115D7.3, FAM74A3, CNGA4, RP11-123J14.4, CRIP2, CDIP1, AC079780.3, RP11-559N14.6, KRT86, RP11-51L5.1, AC015922.5, TRPV5, NDUFB10, MAP7D2, STOML1, RP11-293F5.8, RPL12P47, CLEC2L, RP11-397E7.4, TERB1, MAPRE1P1, SUB1P1, SCN4B, AC068724.1,
NDUFA13, PSMD2, RPL7P24, RXRG, SLC38A1, AC004004.2, ATP6V0D1, KIF18BP1, RAB3D, TRGC1, GSG1L2, CICP18, RP11-391L3.5, ANKRD2, SCNN1D, TNS1, TMEM229B, FAS, RGS2, TCERG1L, TMEM130, GJB1, ARPC4, BCAR3, EOGT,
ZNF547, TSPAN33, RP11-566K19.5, ZNF385D, LYPLA2P1, OPRL1, DNAJC27, MAP1LC3A, OR7A10, FAM86JP, C19orf18, MTMR9LP, DYNLRB1, SKP1P1, RMND1, UCHL1, RP11-370B6.1, SMIM29, CTAGE10P, SV2C, CHCHD2P8, REG4, TANK, LLNLR-285B5.1, CD300LF,
LARGE2, RSPH14, MYH7B, CPLX1, AC007325.4, MRGPRE, MNX1, UBFD1P1, FBXO2, CCNI2, LEO1, COX6CP12, AC091654.7, NEFH, P2RX6, RET, ACTR3B, HOXA6, TMEM175, BBLN, CALY, RPL7AP23, HSPB7, NACAD, CEND1,
MOSPD2, CACUL1, DLAT, PIGZ, RP11-45M22.4, GSDMD, B3GALNT1P1, TMEM67, ESR2, CPNE2, MAPRE3, FNDC4, MYG1, GALNT9, ABHD12, SLC4A3, ADRA1D, TMEM125, CLDN9, PDE4DIPP4, TFEB, CACNG2, RP11-10F11.4, TIMCCP1, CBR1

Transcription factor: HSFX2 (heat shock transcription factor family, X-linked 2)
